MHH-NB-11
Homo sapiens, Enrichr library DepMap WG CRISPR Screens Broad CellLines 2019

Set type: genes whose CRISPR knockout reduces the fitness of a cancer cell line
Resource: https://depmap.org/

Genes (270):
ETV3, SRD5A3, GTSE1, OGFOD1, CUL7, UPF3A, PSRC1, EGLN1, SPDYE1, CLPS, UBE2O, STRA13, GAS6, AMY2A, OR1D5, LIN28B, PRAMEF5, CALCB, BCL2, COX10, C19orf67, MYT1, PA2G4, APC, OR3A3,
HNRNPA1L2, CIAO2A, C17orf58, C8orf33, EGLN2, CDIN1, RAP2A, PPP6R2, P3H1, UBE3D, H2BC15, OR2T33, HSPA8, CYFIP1, OPA1, VPS54, OR10A4, COX11, UQCC2, CHLSN, CRAMP1, EIF4G3, UCN, PALM, SMG8,
COXFA4, MDM2, ARID1B, FSAF1, BOLA2, LIN54, NXT1, USP17L5, SLC25A19, MSI2, GTF2I, SLC6A6, PSG8, RMND5A, LDB1, MEX3A, DCAF6, VWA1, SMARCA4, H2BC21, ARID5A, H3-5, SLC9D1, NAT8, GAB2,
NDUFB7, MYCBP, ABCG1, GABPB2, NDUFS8, DCLK1, HIPK1, POTEI, SGPP1, MINDY2, EPS8L3, CDK12, PSPC1, GJC1, SNRPA, HYCC2, HDAC2, SYT15, RPUSD3, CARS2, PPIP5K2, BBLN, SOX11, KRTAP10-9, TBP,
BCCIP, BCAS3, PEF1, BET1L, FBXW11, NUFIP1, RAC3, KRTDAP, AGBL4, ATP5F1A, ZACN, WSB2, PSMD9, CABP4, C19orf25, LCE1E, MTRNR2L1, WDR83OS, DNAJB6, TMCO5A, TRIM25, COX18, PHOX2A, SLC35A1, GOLGA6L10,
ASF1B, C12orf56, TFAP2B, RIC8A, SLBP, CDK5RAP2, LRRC15, DHFR2, HSD11B1L, DMRTA2, DOCK6, SOX10, DDN, BCL9L, NDUFB3, GABPB1, ZNF606, FRG2C, TBX2, PLEKHN1, KLHL3, PFDN4, H2BC10, CDH15, C6orf15,
TDP2, GDE1, LIAS, PRR22, METTL23, WBP1L, IRS2, NLRP13, TBX21, C1orf74, ATG4B, HIGD2A, INS, TUSC2, ADPRHL1, UTP6, MAP1LC3B, ELP4, BCAN, CTRB2, GALK1, SLC4A5, GATA3, H2BC18, ISL1,
SLC2A1, PLA2G12A, MAP2K7, KRTAP15-1, MRPS30, LTBP3, NBPF6, CTBP2, BRIP1, FLT3, CIT, HOXD11, EXOC2, TUBD1, OR8A1, DPPA5, PCM1, LIMD2, SRSF4, RPUSD4, F7, DNM1, H2AC18, FPGS, ARHGEF5,
SCRN2, ZNF608, PDCD6IP, WDR86, PATZ1, AKIRIN1, EPSTI1, IPO5, TYMS, TUB, RHOA, ASS1, OR5K1, LRWD1, MAD2L1BP, RPS10, ZFTRAF1, POLR1G, PPME1, KPNA6, COG6, OTX1, OGDH, PTMA, YAF2,
DGKE, PSAT1, MBD3L2, CEPT1, KRTAP5-3, H2BC3, ERCC5, OR1E2, GLRX3, CCDC78, MOK, NDUFS1, NDUFS3, MT2A, PRP4K, SLC25A51, MSRB1, CYB5R4, EEF1E1, KRTAP5-1, ATP5MC1, SMUG1, KIF22, METTL2B, PDCL,
ZBTB12, NDUFB2, ACR, SLC16A5, FDX1, GSDMD, OVCA2, BRD1, TEPSIN, ZBTB45, NDUFV2, SOS1, ZFP57, COIL, CKAP2, CCDC144NL, BAK1, QRICH1, HEATR3, ELOVL1
